Organism: Homo sapiens
Source: miEAA, miRPathDB GO Biological process mature

microRNAs (3):
hsa-miR-135a-5p, hsa-miR-144-5p, hsa-miR-145-5p

microRNA set: positive regulation of connective tissue replacement
